Organism: Homo sapiens
Source: Enrichr library Orphanet Augmented 2021
Set type: genes associated with a disease
Resource: http://www.orphadata.org/

Genes (101):
ACTA2 ADAM33 ADAMTS12 ADAMTS2 ADAMTS5 ADAMTSL1 ADGRA2 ADGRL4 ANGPTL2 ASPN BGN C1QTNF5 C1R C1S CACNA1C CCDC80 CCN4 CD248 CDH11 CNN1 COL14A1 COL15A1 COL1A1 COL1A2 COL3A1
COL4A1 COL5A1 COL5A2 COL6A1 COL6A2 COL6A3 CXCL12 DAAM2 DCN DDR2 DPT EDNRA EFEMP2 ELN EMILIN1 FAM180A FAP FBLN2 FBLN5 FBN1 FIBIN FMOD FN1 FNDC1 GLT8D2
HSPB6 HTRA3 IGFBP5 ISLR ITGA11 ITGA8 JCAD KCNJ8 LAMA2 LAMA4 LDB2 LMOD1 LRP1 LUM MASP1 MEDAG MFAP4 MMP2 MRGPRF MXRA5 MXRA8 NID1 NID2 OLFML1 OLFML2B
OLFML3 PAMR1 PCDH18 PCOLCE PDGFRA PDGFRB PDZRN3 PODN POSTN PRRX1 PTGIS RUNX1T1 SERPING1 SGCD SLIT3 SPARC SSC5D SULF1 SVEP1 SYNPO2 TAGLN THBS2 THY1 TMEM119 VSTM4
WNT2

Gene set: Dermatosparaxis Ehlers-Danlos syndrome ORPHA:1901
